Organism: Schizosaccharomyces pombe
Source: PomBase single-locus phenotype annotations

Genes whose perturbation gives this phenotype (1):
- set1: set1::Kan (disruption, Null, Western blot assay) PMID:12589755

Phenotype: abolished histone methyltransferase activity (H3-K4 specific)
A molecular function phenotype in which H3-K4 specific histone methyltransferase activity is absent.
Identifier: FYPO:0004209
Synonyms: histone methyltransferase activity (H3-K4 specific) abolished
Parent terms: is a abolished catalytic activity; is a abnormal histone methyltransferase activity (H3-K4 specific)
